# focal adhesion disassembly

Organism: Canis lupus familiaris
Source: Gene Ontology annotations
Aspect: biological process
Evidence codes: IEA electronic annotation

The disaggregation of a focal adhesion into its constituent components. A focal adhesion is a complex of intracellular signaling and structural proteins that provides a structural link between the internal actin cytoskeleton and the ECM, and also functions as a locus of signal transduction activity.

Genes annotated directly (1):
- PRICKLE1 (prickle planar cell polarity protein 1): involved in, IEA

Identifier: GO:0120181
Parent terms: is a cell-substrate junction disassembly
